Organism: Homo sapiens
Source: ChEA3 tissue library, retina
Content: genes co-expressed with the factor in samples of this tissue

Co-expressed genes (300):
ECRG4, FBLN5, HTR2A, BGN, BOC, CDH1, ITPR1, BCAM, RCN3, WBP1L, C1RL, PDGFD, PMP22, FGFR1, CTSO, TGFB3, SLC2A10, CFH, BMP4, EFEMP1, BNC1, SYT8, SELENOM, GALNT3, C1S,
IL33, SGCA, LRRC15, FGFR2, CES1, TGFBR3, C1R, HPGD, GXYLT2, PDGFRB, ODAM, AEBP1, CFB, CTSB, PLAC9, AQP1, CD164L2, B2M, MFAP4, SSPN, TGFBR2, TIMP3, AGA, ITM2B, PERP,
ADAMTSL4, CTSL, ASAP3, TMEM117, PITX2, SLC9A9, NID2, ACVR1, SCNN1A, GSN, PLOD1, FCGRT, PLBD1, ITPKB, FAM110C, LTBP2, ATP6V1C2, LAYN, COL8A2, SMIM43, FUCA1, LCTL, PRODH, IFITM3, TRAV28,
TMEM229A, FBLN2, SLCO3A1, CD302, MUC1, LAPTM4A, ANGPTL2, TNNC1, MAN1C1, NECAB1, TENT5C, FOXC1, NPC2, SOD3, LEPROT, PDIA3, TMTC1, ELN, CTSV, RIN2, SLC20A2, SPINT1, C4A, AL513122.2, KLHDC7A,
TMEM72, FTLP14, GLB1, DDR2, UGP2, IGFBP5, SLC12A4, GALNT10, CD81, TC2N, CPXM2, SCARF2, PENK, GAS2L1P2, FZD6, ZNF185, CALD1, PODNL1, C1QTNF5, ARHGEF3, RFTN1, DSP, OBSCN, TNS1, SLC7A8,
KCNJ8, CLIC6, COL9A2, MLANA, SCPEP1, TPD52L1, PLTP, CHPF, FIBIN, H6PD, DIPK1A, FZD8, ARSA, FEZ2, MMP11, P3H3, HPD, SLC44A2, SOCS3, HAND2, ADAMTS7, NUCB1, MAGT1, IGFBP4, CD164,
GJA1, IL21, NAGLU, SLC38A10, SELENBP1, P3H1, STIM1, IP6K3, CAPNS2, LGALS3BP, CARNS1, SH3BGRL, DIRAS3, CDX1, TSPAN15, AK3, LAMB2, TBC1D2B, ANGPTL7, DCN, KLHL30, TRIM63, AL513122.1, KRT19, ATP6V0E1,
GEM, CTSZ, AC013461.1, FAM3D, PDGFRL, COL18A1, BTBD16, TSPAN1, ALDH3A1, SMPD1, TMEM132A, SIL1, SPARC, CLCA4, DSG1, FZD4, MAN2B1, KRT13, PID1, MXRA5, KRT3, ERBB2, OLFML3, CXCL14, GALNT18,
SGK1, TMEM214, HEXA, TMEM64, KERA, LHFPL6, MICALL2, TRAV8-3, RP11-643N23.1, RPL22P5, TRAV16, CRTAP, SMOC2, SLC35G1, HSPB3, DAAM2, HSPA2, IL20RB, TSPAN12, SNAP23, CTHRC1, GJB6, SLC2A1, LAMP2, ISLR,
SDCBP, OPTC, FAM20A, MYO5C, SERPING1, MSMB, MAN2B2, PARD3B, UPK3B, SSH3, DOK7, IDUA, MYH11, SLC30A10, PIGT, ACOX2, EMILIN2, FNDC1, PTGDS, CYTL1, GPNMB, PLCE1, RP11-179A10.3, ERICH5, CRYBG1,
ADGRA2, KRT12, MYOC, EDNRA, GPHB5, TMEM191A, COPZ2, ADH7, HSD17B2, CALML3, COLEC12, TIMP1, GBGT1, SUMF2, ALAD, COL14A1, CEACAM6, LRPAP1, SHISA5, ANP32BP2, PLK5, ETS2, KRT4, HEXB, GNG11,
CLDN19, PPIB, CXCL17, BDH2, CRTAC1, IRAG1, ACTA2, PLXND1, LAMA2, IGHV1-58, TACSTD2, TRPV4, IL1RN, CDH19, WFS1, MFAP2, COL9A3, LYPD3, KLHL31, SLC2A12, CPVL, AC007325.2, PTGFRN, PLD3, LINC02572

Transcription factor: PRRX1 (paired related homeobox 1)
